Set: ISHIKAWAHERAKLIO02ER
Species: Homo sapiens
Database: Harmonizome dataset CCLE Cell Line Gene CNV Profiles
Set type: cell line
Association: gene-cell line associations by copy number variation of gene across cell lines
Measurement: copy number variation by microarray

High copy number (40):
MYH11, CHRNA7, SMYD3, NEFH, ESPNP, FBXO39, XAF1, ALOX12P2, TEKT1, ORM1, RABEP1, MED15P9, CCDC74B, CLEC10A, SLC16A11, SASH3, ASGR2, SLC16A13, BCL6B, BACC1, ALOX12, RNASEK-C17orf49, MIR195, RNASEK, MIR497,
MIR497HG, LOC100506713, BCORL1, ELF4, ZDHHC9, XPNPEP2, ABCC6, UTP14A, SPATA31C1, RPRM, DUT, POTEF, CCN1, RPS26P11, BIN1

Low copy number (57):
GALC, ABLIM1, PHF14, SUSD4, ADAMTS16, PIGA, INCENP, TMOD3, NEUROD6, ZNF652, ITPRID1, CDK13, PPP1R17, CMTM7, TTC28, TTLL11, DYM, SVEP1, PPP1R3A, CSRNP3, SUGCT, ADAM12, NKAIN3, ST6GALNAC3, TRPM3,
NRXN1, CLIC5, RIT2, VMP1, RAP1GDS1, LMTK2, CADM2, TBC1D14, LRRN1, CNTN4-AS2, TRNT1, BHLHE40, RSU1, CRBN, RPRD1A, MIR4790, EDEM1, BHLHE40-AS1, CD302, IL5RA, ARL8B, PDE1C, EGOT, MIR548G, SNRPN,
SORCS3, OR2T11, SETMAR, OR2T10, LY75-CD302, OPCML, SUMF1
